Organism: Homo sapiens
Source: Enrichr library Rummagene kinases
Set type: gene sets mined from supplementary tables of open-access papers
Resource: https://rummagene.com/

Genes (91):
- ABCA6 (ATP binding cassette subfamily A member 6)
- ABCA9 (ATP binding cassette subfamily A member 9)
- ADAMTS12 (ADAM metallopeptidase with thrombospondin type 1 motif 12)
- ADAMTS19 (ADAM metallopeptidase with thrombospondin type 1 motif 19)
- AJAP1 (adherens junctions associated protein 1)
- APBB2 (amyloid beta precursor protein binding family B member 2)
- ARRB1 (arrestin beta 1)
- ASAP2 (ArfGAP with SH3 domain, ankyrin repeat and PH domain 2)
- BICC1 (BicC family RNA binding protein 1)
- CAB39L (calcium binding protein 39 like)
- CCDC30 (coiled-coil domain containing 30)
- CERS6 (ceramide synthase 6)
- CPM (carboxypeptidase M)
- CSGALNACT1 (chondroitin sulfate N-acetylgalactosaminyltransferase 1)
- CTDSPL (CTD small phosphatase like)
- DAPK2 (death associated protein kinase 2)
- DPYSL2 (dihydropyrimidinase like 2)
- EFCAB5 (EF-hand calcium binding domain 5)
- ELN (elastin)
- F2R (coagulation factor II thrombin receptor)
- FAM135B (family with sequence similarity 135 member B)
- FBXO32 (F-box protein 32)
- FGD4 (FYVE, RhoGEF and PH domain containing 4)
- FGF14 (fibroblast growth factor 14)
- FMNL3 (formin like 3)
- FOSB (FosB proto-oncogene, AP-1 transcription factor subunit)
- FOXO3 (forkhead box O3)
- FRAS1 (Fraser extracellular matrix complex subunit 1)
- GALR1 (galanin receptor 1)
- GHR (growth hormone receptor)
- GRB10 (growth factor receptor bound protein 10)
- GRIA1 (glutamate ionotropic receptor AMPA type subunit 1)
- GRIA3 (glutamate ionotropic receptor AMPA type subunit 3)
- GRID2 (glutamate ionotropic receptor delta type subunit 2)
- GRK3 (G protein-coupled receptor kinase 3)
- HAND2 (heart and neural crest derivatives expressed 2)
- HIP1 (huntingtin interacting protein 1)
- HIVEP3 (HIVEP zinc finger 3)
- HS3ST4 (heparan sulfate-glucosamine 3-sulfotransferase 4)
- IKZF2 (IKAROS family zinc finger 2)
- IL1RAPL2 (interleukin 1 receptor accessory protein like 2)
- IP6K3 (inositol hexakisphosphate kinase 3)
- IRS2 (insulin receptor substrate 2)
- ITGA1 (integrin subunit alpha 1)
- ITGA2B (integrin subunit alpha 2b)
- KCNQ5 (potassium voltage-gated channel subfamily Q member 5)
- KIAA1217 (KIAA1217)
- LAMA3 (laminin subunit alpha 3)
- LRRC7 (leucine rich repeat containing 7)
- LRRC8A (leucine rich repeat containing 8 VRAC subunit A)
- LTBP1 (latent transforming growth factor beta binding protein 1)
- LYPD6 (LY6/PLAUR domain containing 6)
- MAML3 (mastermind like transcriptional coactivator 3)
- MAP2 (microtubule associated protein 2)
- MB (myoglobin)
- MMP17 (matrix metallopeptidase 17)
- MYL2 (myosin light chain 2)
- MYO1E (myosin IE)
- NEGR1 (neuronal growth regulator 1)
- NFATC2 (nuclear factor of activated T cells 2)
- NIBAN1 (niban apoptosis regulator 1)
- NOX4 (NADPH oxidase 4)
- NPPB (natriuretic peptide B)
- NRXN1 (neurexin 1)
- OGFRL1 (opioid growth factor receptor like 1)
- PARD3 (par-3 family cell polarity regulator)
- PDZD2 (PDZ domain containing 2)
- PIP4K2A (phosphatidylinositol-5-phosphate 4-kinase type 2 alpha)
- POSTN (periostin)
- PSRC1 (proline and serine rich coiled-coil 1)
- PTPRG (protein tyrosine phosphatase receptor type G)
- PTPRN2 (protein tyrosine phosphatase receptor type N2)
- RARB (retinoic acid receptor beta)
- RBPMS (RNA binding protein, mRNA processing factor)
- RORA (RAR related orphan receptor A)
- SH3RF3 (SH3 domain containing ring finger 3)
- SIPA1L1 (signal induced proliferation associated 1 like 1)
- SLC12A8 (solute carrier family 12 member 8)
- SLC2A9 (solute carrier family 2 member 9)
- SLC5A7 (solute carrier family 5 member 7)
- SPESP1 (sperm equatorial segment protein 1)
- SPSB1 (splA/ryanodine receptor domain and SOCS box containing 1)
- SRPX (sushi repeat containing protein X-linked)
- TFDP2 (transcription factor Dp-2)
- TTC39B (tetratricopeptide repeat domain 39B)
- XYLT1 (xylosyltransferase 1)
- YPEL1 (yippee like 1)
- ZBTB16 (zinc finger and BTB domain containing 16)
- ZFAND5 (zinc finger AN1-type containing 5)
- ZNF536 (zinc finger protein 536)
- ZNF704 (zinc finger protein 704)

Gene set: PMC9528698-NIHMS1835045-supplement-Supp Table 58 9.xlsx-TTN control-Gene TTN
Study: PMC9528698
